# L4.8 larva Ce

Organism: Caenorhabditis elegans
Source: WormBase development annotations

The ninth sub-stage of the L4 larva. The vulval lumen is partially collapsed. At 20 Centigrade: 42.5 hours after hatching, 8.5 hours from the L3-to-L4 molt.

Genes expressed at this stage (5):
- dmd-9 (DM domain-containing protein): WBPaper00064718
- nlp-3 (Neuropeptide-Like Protein): WBPaper00054725
- let-4 (Leucine-rich repeat-containing protein let-4): WBPaper00060366
- ser-4 (G-protein coupled receptors family 1 profile domain-containing protein): WBPaper00054725
- ida-1 (Receptor-type tyrosine-protein phosphatase-like ida-1): WBPaper00054725

Genes expressed at this stage: WBPaper00046933 (6):
- best-13 (Bestrophin homolog 13)
- cdh-3 (Cadherin-3)
- ceh-2 (Homeobox protein ceh-2)
- daf-6 (SSD domain-containing protein)
- egl-17 (uncharacterized protein)
- egl-26 (Egg-laying defective protein 26)

Identifier: WBls:0000691
Parent terms: is a occurrent; is a C. elegans life stage occurring during L4 larval stage; part of L4 larva Ce
